2-acylglycerol O-acyltransferase activity
Saccharomyces cerevisiae S288C, Gene Ontology annotations

Catalysis of the reaction: acyl-CoA + 2-acylglycerol = CoA + diacylglycerol.

Identifier: GO:0003846
Parent terms: is a acylglycerol O-acyltransferase activity
Aspect: molecular function
Evidence codes: EXP inferred from experiment; IEA electronic annotation

Genes annotated directly (1):
- DGA1 (diacylglycerol O-acyltransferase): enables, EXP PMID:20554061; IEA
